Organism: Homo sapiens
Source: Harmonizome dataset Pathway Commons Protein-Protein Interactions
Set type: interacting protein
Association: protein-protein associations from low-throughput or high-throughput protein-protein interaction data
Measurement: association by data aggregation

Genes (7):
CCL19, CCL21, CCR10, CD247, CD3E, GRK6, UBC

Gene set: CCR7
chemokine (C-C motif) receptor 7. The protein encoded by this gene is a member of the G protein-coupled receptor family. This receptor was identified as a gene induced by the Epstein-Barr virus (EBV), and is thought to be a mediator of EBV effects on B lymphocytes. This receptor is expressed in various lymphoid tissues and activates B and T lymphocytes. It has been shown to control the migration of memory T cells to inflamed tissues, as well as stimulate dendritic cell maturation. The chemokine (C-C motif) ligand 19 (CCL19/ECL) has been reported to be a specific ligand of this receptor. Signals mediated by this receptor regulate T cell homeostasis in lymph nodes, and may also function in the activation and polarization of T cells, and in chronic inflammation pathogenesis. Alternative splicing of this gene results in multiple transcript variants. [provided by RefSeq, Sep 2014] (NCBI Entrez Gene Database, 1236)
Link: http://www.ncbi.nlm.nih.gov/gene/1236
